Set: PMC3669416-pone.0064838.s001.xls-wHTT-PTK6 PTK6
Species: Homo sapiens
Database: Enrichr library Rummagene kinases
Study: PMC3669416
Set type: gene sets mined from supplementary tables of open-access papers
Resource: https://rummagene.com/

Genes (302):
SMARCA4, HDAC9, PNN, APC, CEP126, FYN, GUCY1A2, PFDN1, TP53, NFATC2, EGFR, CASP2, NLGN4X, LRP8, HTR2A, VCL, BCL3, MAPK8IP1, HIP1, IKZF4, CLTC, CASP3, AGO4, GRIN2C, KAT2A,
REST, IPO8, PARG, MECOM, PRKAR1A, LCOR, CBL, ASH2L, ERBB3, CDYL, HCLS1, BIRC7, PTPRG, KCNA2, DBNL, KIFAP3, NLGN2, CTBP1, THAP11, ODF2L, FLOT1, ZDHHC17, PRSS23, SMARCC2, CASP6,
GRIPAP1, DLG3, IFT57, NOS1, BMX, NRIP1, GRIN2A, MEF2D, RBM4, MAP4K3, FZD4, GEMIN2, HDAC1, SEMA4C, INSR, TBL1Y, WIPF1, FOXP1, DIAPH1, LCORL, KCNA5, CASK, CHD3, SNCA, CTNNA1,
GRIK5, EXOC4, CTBP2, HDAC5, LRP2, SMAD6, RBX1, EIF6, NLGN4Y, DLG2, TRAF3, CTTN, MYO1G, MAD2L1, BIRC3, MAPK1, KCNJ18, NLGN3, MDM2, SUMO1, KAT8, GTF2E2, HDAC4, HTT, NLGN1,
CBS, SYNGAP1, EP300, NDUFS1, CDC42, NEUROD1, GTF2B, ADGRB1, SORBS1, ATAD3C, ASIC3, BIRC5, GRIA2, KCNJ2, FZD1, KCNA4, TBK1, RNF2, HIRA, KIF13B, NUP98, NCOR1, ABL2, MAPK14, DICER1,
FZD2, MAP3K11, HGS, BRCA1, SOBP, NUP93, TUBG1, EHMT1, UBC, MAPK7, CABIN1, KAT2B, SATB1, ERBB4, MAP1A, RPS10, DLGAP3, NFYC, ACTL6B, EXOC1, MEF2A, KIF17, STAP2, PRKACA, INPPL1,
ADRB1, CASP8, ADAM22, CFLAR, HSPB1, YWHAG, CBX4, KCNJ12, LGI1, TPR, KHDRBS1, KDM1A, NUP153, FZD7, PSMA6, AGO3, BID, RAD21, GRIN2B, FXR2, SIN3A, DNM1, DISC1, SREBF2, RCOR1,
HPCA, MAP3K10, IKZF1, GEMIN4, SLC25A12, ADD3, NUP107, TP63, VTA1, ERBB2, CREBBP, DCC, ACTN2, SEMA6A, MAPK8IP2, SOX2, TNRC6B, ZBP1, KDM5C, DLGAP4, AFDN, MCL1, SRGAP2, ATAD3A, TBKBP1,
LRRC1, NUB1, ZNF219, HDAC3, DDX20, HGD, WIZ, TBP, YWHAE, HDAC2, FOXP2, ATAD3B, SMARCE1, INSM1, CRIPT, HIC1, HDAC6, RAC1, CD46, DLGAP1, CARM1, ITSN2, LIN7B, GRIK2, GRIA3,
PRKN, GORASP1, TNRC6A, GRIK1, BIRC2, KCNA1, TBL1X, HSPE1, GMNN, HEY2, SUB1, BCORL1, DLGAP2, CACNG2, FBXW11, KCND2, SIN3B, ZNF217, HSD11B2, YWHAQ, SPEN, MAP2K4, DHX58, HSPD1, MAP3K4,
LRP1, TP73, UBD, RREB1, TCF7L2, KCNJ4, SHANK2, DYNLL1, MAPK6, SERPINH1, HTR2C, RBBP5, ZEB1, TCF4, LIN7A, RBBP8, NCOA3, PRKCA, AKT1, BCL2, MAP3K14, MEN1, UBE2I, GIGYF2, TNF,
PSMC3, USO1, BIRC8, EHMT2, DLG4, LRRC7, KIF3A, SENP3, BLM, PRMT5, YLPM1, BTRC, NUP205, HIP1R, ABL1, PTK2B, SUMO2, AGO2, TGIF1, DYNLL2, KMT2A, DLG1, PLK1, SP1, WAS,
COPS5, XIAP
